Organism: Xenopus tropicalis
Source: Alliance of Genome Resources disease annotations
Evidence codes: IEA electronic annotation

Associated genes (1):
- scnn1a (sodium channel, non voltage gated 1 alpha subunit): implicated via orthology, IEA based on SCNN1A (Hsa)

Disease: bronchiectasis 2
A bronchiectasis that has material basis in mutation in the gene encoding the alpha subunit of the epithelial sodium channel.
Identifier: DOID:0080527
Synonyms: BESC2; Bronchiectasis with or without Elevated Sweat Chloride 2; IDIOPATHIC BRONCHIECTASIS
Parent terms: is a autosomal dominant disease; is a bronchiectasis
